Organism: Homo sapiens
Source: DIANA-TarBase v9 (part 1 of 4)

Targets supported by CLASH, HITS-CLIP, PAR-CLIP (1):
EP400

Targets supported by CLASH, HITS-CLIP, PAR-CLIP, qCLASH (2):
- KDM5B (lysine demethylase 5B)
- DDOST (dolichyl-diphosphooligosaccharide--protein glycosyltransferase non-catalytic subunit)

Targets supported by Chimeric fragments (16):
CENPA, ZNF526, TIMM21, UQCRH, SAT1, ZNF620, SRP9, H2AC21, HOXD10, SLC37A3, PSMB3, C1D, ZNF697, UAP1, ZNF569, NCR3LG1

Targets supported by Chimeric fragments, HITS-CLIP (31):
UBE2T NAPG TTL CRLF3 RAP2A SLC22A17 RRS1 MSH2 LAMC1 LIMS1 KCNJ2 MATR3 TSPAN13 EIF3F NDC1 TRIR TP53INP2 NEFL BRF2 LIN54 PTGR3 CCPG1 AMOT ZC3H11A RPS6KA3
ASPNAT UBE2B FBXL5 NCOA7 EIF4H ZNF641

Targets supported by Chimeric fragments, HITS-CLIP, PAR-CLIP (167):
GRPEL2 SESN2 TNPO3 NAA30 ZNF567 HNRNPF RNMT SERPINB9 ZNF256 ZDHHC7 GXYLT1 NELFCD EEF2K NRF1 MIER3 ARL6IP1 GOLGA4 RAP2C RNPS1 NMT1 PTTG1IP SACK1G PMAIP1 ZC3HAV1 LRIG3
NKRF BAZ1A GATA6 CHD7 CBX5 EIF3D LGALS3BP SLC29A1 NDUFB4 EPHA4 FEM1C GMNN RFX7 FZD8 TOB1 ASPM KBTBD8 ANKLE2 PPP2CA ZNF460 CMTM8 RDH10 B4GALT6 NAP1L1 RBSN
RFX1 MAL2 TSR1 GPR63 RGS16 C5orf24 DPM2 MARCHF9 ZUP1 ASXL1 PRDM1 RNASEH2B STX16 NOTCH2 LYSMD3 ZNF639 ASXL2 CHERP PEG10 LRRC8B CDK2 SOX4 ARCN1 LRIG2 CSNK1E
MLLT10 ACSL4 SSRP1 HCFC2 ULK1 SPIN4 CNIH1 C5orf22 VANGL1 TMEM167B CDT1 E2F5 PPP6R3 SPRYD4 PAG1 PGM3 SRSF8 CHD6 ATXN1 PGRMC1 SRRM2 MAP3K21 RRAGA SOCS4 HIC2
SPEN MMS22L PCNA QRICH1 ZNF703 APEX1 KLHL42 ANP32E NME6 NCOA2 RBM12B SMG8 GALNT2 BCL2L11 GOLGB1 FASTKD5 KLHL15 PURA DMWD CEP350 SKI ZNF629 ELL COX14 MRPL22
ATP6V1C1 CTPS1 RSAD1 BCL2 POLR2B RHOB SSX2IP SOCS7 TXNDC11 SON CAND1 PDIA3 MASTL ZNF142 ACLY PLAG1 SOAT1 UBE2W ZNF8 MAPKAP1 ZNF566 FAM220A FLAD1 USP36 ELMOD2
HOMER1 TMEM243 ZNF644 FOXC1 LDLR DENND6A BSG MARCKS SURF4 NUP62 SMAD1 RTL6 HSDL1 SETD5 POGZ TMOD2 CNOT11

Targets supported by Chimeric fragments, HITS-CLIP, PAR-CLIP, qCLASH (50):
- SMC1A (structural maintenance of chromosomes 1A)
- ZNF292 (zinc finger protein 292)
- GOLT1B (golgi transport 1B)
- PRPF8 (pre-mRNA processing factor 8)
- RIMOC1 (RAB7A interacting MON1-CCZ1 complex subunit 1)
- SMARCD1 (SWI/SNF related BAF chromatin remodeling complex subunit D1)
- ANKHD1-EIF4EBP3 (ANKHD1-EIF4EBP3 readthrough)
- BPTF (bromodomain PHD finger transcription factor)
- ARID3B (AT-rich interaction domain 3B)
- MAP3K9 (mitogen-activated protein kinase kinase kinase 9)
- BTG2 (BTG anti-proliferation factor 2)
- TASOR2 (transcription activation suppressor family member 2)
- MT-CO1 (mitochondrially encoded cytochrome c oxidase I)
- STK24 (serine/threonine kinase 24)
- CLPTM1 (CLPTM1 regulator of GABA type A receptor forward trafficking)
- EXOSC10 (exosome component 10)
- PHC3 (polyhomeotic homolog 3)
- GNG5 (G protein subunit gamma 5)
- PEX11B (peroxisomal biogenesis factor 11 beta)
- MED13L (mediator complex subunit 13L)
- MDM2 (MDM2 proto-oncogene)
- LMBR1L (limb development membrane protein 1 like)
- EIF4G2 (eukaryotic translation initiation factor 4 gamma 2)
- TMEM135 (transmembrane protein 135)
- UBE2O (ubiquitin conjugating enzyme E2 O)
- USP24 (ubiquitin specific peptidase 24)
- ATP2A2 (ATPase sarcoplasmic/endoplasmic reticulum Ca2+ transporting 2)
- ZFP36 (ZFP36 zinc finger CCCH-type)
- ERO1A (endoplasmic reticulum oxidoreductase 1 alpha)
- SMARCC1 (SWI/SNF related BAF chromatin remodeling complex subunit C1)
- FOXK2 (forkhead box K2)
- PRPF38B (pre-mRNA processing factor 38B)
- IGF1R (insulin like growth factor 1 receptor)
- NOL4L (nucleolar protein 4 like)
- PRKAA2 (protein kinase AMP-activated catalytic subunit alpha 2)
- PDE12 (phosphodiesterase 12)
- HECTD1 (HECT domain E3 ubiquitin protein ligase 1)
- YOD1 (YOD1 deubiquitinase)
- HIPK2 (homeodomain interacting protein kinase 2)
- PFN1 (profilin 1)
- NAA50 (N-alpha-acetyltransferase 50, NatE catalytic subunit)
- IPO9 (importin 9)
- ATXN7L3B (ataxin 7 like 3B)
- DDX24 (DEAD-box helicase 24)
- DYRK2 (dual specificity tyrosine phosphorylation regulated kinase 2)
- LRRC58 (leucine rich repeat containing 58)
- NR6A1 (nuclear receptor subfamily 6 group A member 1)
- RAB21 (RAB21, member RAS oncogene family)
- MT-ATP6 (mitochondrially encoded ATP synthase 6)
- IGF2BP1 (insulin like growth factor 2 mRNA binding protein 1)

Targets supported by Chimeric fragments, PAR-CLIP (32):
- AKAP10 (A-kinase anchoring protein 10)
- AURKB (aurora kinase B)
- C10orf88 (chromosome 10 open reading frame 88)
- C1QBP (complement C1q binding protein)
- CDKN1B (cyclin dependent kinase inhibitor 1B)
- CHML (CHM like Rab escort protein)
- CRK (CRK proto-oncogene, adaptor protein)
- DNAJC11 (DnaJ heat shock protein family (Hsp40) member C11)
- FHL2 (four and a half LIM domains 2)
- GNAI1 (G protein subunit alpha i1)
- GPBP1L1 (GC-rich promoter binding protein 1 like 1)
- HOXB7 (homeobox B7)
- ID2 (inhibitor of DNA binding 2)
- MED8 (mediator complex subunit 8)
- MEX3C (mex-3 RNA binding family member C)
- MTMR2 (myotubularin related protein 2)
- ODC1 (ornithine decarboxylase 1)
- PALB2 (partner and localizer of BRCA2)
- PARP1 (poly(ADP-ribose) polymerase 1)
- PIM1 (Pim-1 proto-oncogene, serine/threonine kinase)
- RAB5C (RAB5C, member RAS oncogene family)
- RASL10B (RAS like family 10 member B)
- REST (RE1 silencing transcription factor)
- RORA (RAR related orphan receptor A)
- SERTAD2 (SERTA domain containing 2)
- TNRC6A (trinucleotide repeat containing adaptor 6A)
- TUBA1C (tubulin alpha 1c)
- TXN (thioredoxin)
- ULK3 (unc-51 like kinase 3)
- ZEB1 (zinc finger E-box binding homeobox 1)
- ZMAT3 (zinc finger matrin-type 3)
- ZNF799 (zinc finger protein 799)

Targets supported by Chimeric fragments, PAR-CLIP, qCLASH (1):
GNA12

Targets supported by Chimeric fragments, qCLASH (1):
- RPS27 (ribosomal protein S27)

Targets supported by HITS-CLIP (3445):
A1BG, A1CF, A2M, AASS, ABCA1, ABCA12, ABCA13, ABCB7, ABCB8, ABCB9, ABCC11, ABCC4, ABCC5, ABCC8, ABCD2, ABCD3, ABCF2-H2BK1, ABCG1, ABHD10, ABHD16A, ABHD18, ABHD3, ABHD6, ABI3, ABRA,
ABRACL, ABTB1, AC005726.1, AC079447.1, ACACB, ACAD10, ACAD8, ACAN, ACAP2, ACAP3, ACBD5, ACD, ACER3, ACKR3, ACOT13, ACOT4, ACOX2, ACP5, ACSL6, ACTBL2, ACTC1, ACTG2, ACTL6B, ACTN2, ACTR1B,
ACTR8, ACVRL1, ACY1, ADAM11, ADAM12, ADAM22, ADAM23, ADAM9, ADAMTS12, ADAMTS15, ADAMTS19, ADAMTS4, ADAMTS5, ADAMTS6, ADAMTS8, ADAMTS9, ADAMTSL1, ADCK1, ADCY10, ADCY2, ADCY5, ADCY8, ADCYAP1R1, ADD2, ADGRB1,
ADGRB3, ADGRD1, ADGRD2, ADGRF5, ADGRG2, ADGRG7, ADGRL4, ADGRV1, ADH1B, ADH5, ADHFE1, ADI1, ADK, ADPRS, ADRA2A, ADSL, AEBP1, AFF2, AFF3, AFG2B, AFMID, AGGF1, AGK, AGL, AGO4,
AGPAT4, AGT, AHI1, AIMP1, AIP, AK5, AK9, AKAP6, AKR1C4, AKR7A3, ALAD, ALCAM, ALDH1L1, ALDH1L2, ALDH2, ALDH3B2, ALDH5A1, ALDH6A1, ALDOA, ALDOC, ALK, ALOX12B, ALOX5, ALOXE3, ALPK1,
ALPL, ALPP, ALS2, AMACR, AMER2, AMER3, AMFR, AMIGO1, AMPH, ANAPC10, ANAPC11, ANAPC4, ANGPTL2, ANGPTL4, ANK2, ANK3, ANKAR, ANKDD1A, ANKFN1, ANKHD1, ANKIB1, ANKMY1, ANKMY2, ANKRD1, ANKRD13A,
ANKRD16, ANKRD18B, ANKRD34A, ANKRD34B, ANKRD39, ANKRD45, ANKRD6, ANKS1B, ANO3, ANO4, ANO9, ANP32D, ANTXR2, ANXA3, ANXA5, AP1AR, AP4E1, AP4S1, APBA1, APBA2, APBB1, APCDD1, APH1B, APLF, APLNR,
APLP1, APOBEC3C, APOD, APOE, APOL1, APOO, APPL1, APPL2, AQP4, ARAP1, ARB2A, ARFIP1, ARHGAP10, ARHGAP11A-SCG5, ARHGAP20, ARHGAP27, ARHGAP31, ARHGAP44, ARHGAP8, ARHGDIB, ARHGDIG, ARHGEF15, ARHGEF16, ARHGEF25, ARHGEF37,
ARHGEF38, ARID3C, ARID4A, ARID5A, ARL1, ARL15, ARL2-SNX15, ARL3, ARL4A, ARL6, ARMC10, ARMC9, ARMCX2, ARMH3, ARNT2, ARPC1B, ARPIN-AP3S2, ARPP21, ARRB1, ARSB, ARSJ, ARSK, ART3, ART4, ARV1,
ARVCF, ASAP3, ASB1, ASH2L, ASMTL, ASPA, ASPHD2, ASTE1, ASTN1, ASXL3, ATAD2B, ATCAY, ATG10, ATG12, ATG3, ATG4C, ATG5, ATIC, ATL1, ATOH8, ATOX1, ATP10D, ATP11B, ATP13A4, ATP1A2,
ATP2A1, ATP2B2, ATP2B3, ATP4A, ATP5MC1, ATP5PB, ATP6AP2, ATP6V1G2-DDX39B, ATP7A, ATP7B, ATP8A1, ATP8A2, ATP9B, ATPAF2, ATPSCKMT, ATRAID, ATRIP, ATRNL1, ATXN3, ATXN7, ATXN7L1, ATXN7L2, AUH, AUTS2, B3GALT1,
B3GAT1, B3GLCT, B4GALT2, B4GALT4, B4GALT7, BABAM1, BACE1, BAG2, BAIAP3, BAMBI, BANF1, BARX2, BAX, BBLN, BBS1, BBS7, BCAN, BCAR3, BCAS1, BCAS2, BCAS3, BCAT1, BCDIN3D, BCHE, BCKDHB,
BCL11B, BCL2L12, BCL2L13, BCL2L2, BCL6B, BCO2, BCORL1, BDH1, BDKRB2, BEGAIN, BEND6, BEST1, BEX4, BGN, BHLHE22, BHLHE41, BICRAL, BIN3, BIRC2, BIVM, BLOC1S5-TXNDC5, BMAL1, BMERB1, BMP1, BMP7,
BMPER, BMPR2, BMS1, BNC1, BNIP3L, BOC, BOD1, BOP1, BORCS5, BPHL, BRINP1, BRINP2, BRIP1, BRME1, BRSK2, BSN, BST2, BTBD10, BTBD17, BTBD2, BTBD6, BTBD8, BTBD9, BTN3A3, BUB1B,
BUB3, BUD31, C11orf87, C14orf132, C16orf89, C18orf32, C1GALT1C1, C1orf210, C1orf50, C1QA, C1QB, C1QC, C1QL2, C1QTNF3-AMACR, C1S, C22orf39, C2CD2L, C3, C3orf70, C4A, C4B, C4orf33, C5AR2, C5orf34, C5orf63,
C6orf141, C6orf163, C8orf34, C8orf44-SGK3, C8orf48, C9orf72, CA11, CA2, CAAP1, CAB39, CABP1, CABS1, CACHD1, CACNA1A, CACNA1C, CACNA1F, CACNA1I, CACNA2D3, CACNB1, CACNB2, CACNG2, CACNG3, CACNG4, CACNG7, CACNG8,
CADM2, CADM3, CADPS, CADPS2, CALB2, CALN1, CALY, CAMK1, CAMK1G, CAMK2A, CAMK2B, CAMK2N1, CAMKK1, CAMLG, CAP2, CAPN3, CARD10, CARD19, CARMIL3, CARNS1, CARTPT, CASD1, CASKIN1, CASP1, CASP5,
CASTOR1, CASTOR2, CAVIN2, CBFA2T3, CBLB, CBLC, CBLN1, CBLN2, CBX1, CC2D2A, CCBE1, CCDC102B, CCDC107, CCDC117, CCDC136, CCDC138, CCDC141, CCDC142, CCDC144A, CCDC15, CCDC158, CCDC169-SOHLH2, CCDC177, CCDC180, CCDC22,
CCDC50, CCDC68, CCDC81, CCDC85B, CCDC92B, CCL22, CCL7, CCNB1, CCSER2, CCZ1, CCZ1B, CD36, CD82, CD8A, CDC16, CDC42BPB, CDC42EP2, CDC42EP4, CDCA7L, CDH10, CDH13, CDH18, CDH20, CDH22, CDH23,
CDH5, CDH6, CDH7, CDHR1, CDK14, CDK17, CDK18, CDK2AP1, CDK5R2, CDKL5, CDO1, CDON, CDS1, CDSN, CDYL, CEBPZ, CEBPZOS, CELA2A, CELA3A, CELF3, CELF4, CELF5, CEMIP, CENPB, CENPC,
CENPE, CENPP, CENPU, CEP112, CEP15, CEP170, CEP43, CEP70, CEP76, CEP78, CEP95, CERCAM, CERS1, CERS4, CES1, CES3, CES4A, CFAP20, CFAP276, CFAP36, CFAP410, CFAP418, CFH, CFTR, CGA,
CGNL1, CGREF1, CGRRF1, CH25H, CHCHD5, CHEK2, CHGB, CHID1, CHKA, CHMP1B, CHMP2A, CHMP3, CHN1, CHRDL1, CHRM1, CHRM2, CHRM3, CHRNA2, CHRNB2, CHST10, CHST12, CHST14, CHST2, CHSY1, CHSY3,
CHURC1-FNTB, CIAO3, CIMIP5, CISD1, CKMT2, CLASP2, CLCN4, CLCN6, CLDN5, CLEC11A, CLEC14A, CLEC2B, CLEC2L, CLGN, CLIP4, CLMP, CLSTN2, CLTCL1, CLVS2, CMKLR2, CMTM4, CNBP, CNDP1, CNKSR2, CNNM1,
CNOT10, CNPY2, CNPY3, CNR1, CNTN2, CNTN3, CNTN4, CNTNAP2, CNTNAP3, CNTNAP4, CNTNAP5, COBL, COG3, COG5, COG6, COG7, COL13A1, COL14A1, COL15A1, COL16A1, COL1A1, COL1A2, COL21A1, COL25A1, COL5A1,
COL5A2, COL5A3, COL6A3, COL6A6, COL8A1, COL9A3, COLEC12, COMMD2, COMMD7, COMMD9, COMP, COPS7A, COPS7B, COQ4, COQ6, CORO1B, CORO2B, CORO6, CORO7-PAM16, COX11, COX19, COX5A, COX6A1, COX7B, CP,
CPA3, CPEB1, CPED1, CPLANE1, CPLX1, CPM, CPN2, CPNE4, CPNE7, CPT1B, CRABP2, CRB1, CRCP, CREB3L1, CREG2, CREM, CRIP1, CRISPLD2, CROT, CRP, CRTAC1, CRY1, CRYL1, CRYM, CSF1R,
CSMD2, CSMD3, CSNK2B, CSPG5, CST6, CSTPP1, CTDP1, CTDSP1, CTF1, CTH, CTHRC1, CTIF, CTNNA2, CTNNBIP1, CTNS, CTRB1, CTRC, CTSH, CTTNBP2, CTTNBP2NL, CTXN1, CTXND1, CUL4A, CUX2, CWC22,
CWF19L1, CXCL12, CXCL2, CXCL3, CXXC1, CXXC5, CYB5B, CYB5R2, CYBC1, CYBRD1, CYFIP1, CYP20A1, CYP2C8, CYP46A1, CYP4F22, CYRIA, CYSLTR2, CYTH3, CYTH4, CYYR1, DAAM2, DACH2, DACT1, DAPK2, DARS1,
DARS2, DBI, DBNDD2, DBP, DBR1, DCAF16, DCBLD1, DCHS1, DCHS2, DCLK1, DCLK2, DCN, DCP1B, DCTD, DCTN3, DCUN1D5, DCX, DDB2, DDHD2, DDN, DDX19B, DDX20, DDX21, DDX28, DDX46,
DDX51, DDX59, DDX60, DEK, DENND2C, DENND4A, DENND6B, DENR, DEPDC1B, DEPDC5, DEPTOR, DERA, DERPC, DES, DFFB, DGKB, DGKE, DGKG, DGKI, DGLUCY, DHPS, DHRS13, DHRS7, DHRS7B, DHX34,
DHX35, DIABLO, DIAPH3, DIO3, DIRAS3, DISC1, DISP2, DKK3, DLC1, DLG2, DLG3, DLGAP1, DLGAP2, DLGAP3, DLK2, DLST, DLX6, DMAC2, DNAAF11, DNAAF9, DNAH11, DNAH14, DNAH2, DNAH7, DNAH9,
DNAJA2, DNAJA4, DNAJC14, DNAJC2, DNAJC24, DNAJC25, DNAL1, DNER, DNM1, DNM3, DNPH1, DOCK3, DOCK6, DOK4, DOK6, DOLPP1, DPF3, DPP10, DPY19L1, DPY19L3, DPYD, DPYSL2, DRAM2, DRAXIN, DRC11,
DRC4, DRD1, DROSHA, DSCAM, DSCAML1, DSG2, DSTN, DTWD1, DTWD2, DTX3, DUS1L, DUS4L, DUS4L-BCAP29, DUSP10, DUSP18, DUSP19, DUSP26, DVL1, DYM, DYNC1LI1, DYNC2I1, DYNLT2B, DYRK4, DZANK1, DZIP1,
EBF3, EBI3, ECE2, ECI1, ECI2, ECM1, EDA2R, EDARADD, EDRF1, EEF1AKMT2, EEF1AKMT4-ECE2, EEF1E1-BLOC1S5, EEIG1, EFCAB11, EFCAB12, EFCAB13, EFCAB7, EFEMP2, EFHD1, EFL1, EFNA1, EFNB3, EFR3B, EFS, EGFL7,
EGLN1, EGLN2, EGR4, EHBP1, EHBP1L1, EHD3, EHHADH, EIF2AK1, EIF2AK3, EIF2S3B, EIF3L, EIF4E3, EIF5A2, EIPR1, ELAPOR1, ELAPOR2, ELAVL3, ELMOD1, ELN, ELOVL2, ELOVL4, ELP1, EMB, EMC6, EMC8,
EML3, EML5, ENDOG, ENG, ENO2, ENOSF1, ENPP1, ENPP2, ENPP5, ENSG00000125695, ENSG00000141979, ENSG00000167774, ENSG00000196826, ENSG00000197991, ENSG00000203546, ENSG00000214265, ENSG00000241489, ENSG00000249209, ENSG00000249240, ENSG00000249967, ENSG00000250264, ENSG00000250349, ENSG00000251184, ENSG00000254553, ENSG00000255330,
ENSG00000255339, ENSG00000255508, ENSG00000255872, ENSG00000256206, ENSG00000256349, ENSG00000256646, ENSG00000257341, ENSG00000257390, ENSG00000257921, ENSG00000258064, ENSG00000258461, ENSG00000258465, ENSG00000258529, ENSG00000258539, ENSG00000258653, ENSG00000258677, ENSG00000258728, ENSG00000258790, ENSG00000258830, ENSG00000258864, ENSG00000259522, ENSG00000259753, ENSG00000260092, ENSG00000260272, ENSG00000260342,
ENSG00000260371, ENSG00000260537, ENSG00000260729, ENSG00000260836, ENSG00000260914, ENSG00000261147, ENSG00000261611, ENSG00000261732, ENSG00000261832, ENSG00000261915, ENSG00000262302, ENSG00000262526, ENSG00000262560, ENSG00000262660, ENSG00000262730, ENSG00000264058, ENSG00000264187, ENSG00000264324, ENSG00000264813, ENSG00000266076, ENSG00000266086, ENSG00000266302, ENSG00000266953, ENSG00000267022, ENSG00000267120,
ENSG00000267168, ENSG00000267261, ENSG00000267303, ENSG00000267477, ENSG00000268083, ENSG00000268193, ENSG00000268533, ENSG00000269307, ENSG00000269547, ENSG00000269590, ENSG00000269693, ENSG00000270149, ENSG00000271741, ENSG00000271949, ENSG00000272305, ENSG00000272741, ENSG00000272772, ENSG00000272916, ENSG00000273025, ENSG00000273049, ENSG00000273217, ENSG00000273259, ENSG00000274944, ENSG00000275163, ENSG00000276087,
ENSG00000279983, ENSG00000281938, ENSG00000282034, ENSG00000282278, ENSG00000283189, ENSG00000283201, ENSG00000283228, ENSG00000283321, ENSG00000283580, ENSG00000283761, ENSG00000283782, ENSG00000284431, ENSG00000284461, ENSG00000284773, ENSG00000284776, ENSG00000284820, ENSG00000284946, ENSG00000284952, ENSG00000284989, ENSG00000285000, ENSG00000285082, ENSG00000285218, ENSG00000285245, ENSG00000285253, ENSG00000285330,
ENSG00000285404, ENSG00000285446, ENSG00000285542, ENSG00000285589, ENSG00000285635, ENSG00000285708, ENSG00000285713, ENSG00000285777, ENSG00000285791, ENSG00000285816, ENSG00000285827, ENSG00000285854, ENSG00000285868, ENSG00000285897, ENSG00000285901, ENSG00000285932, ENSG00000285942, ENSG00000285953, ENSG00000285982, ENSG00000285991, ENSG00000286001, ENSG00000286165, ENSG00000286185, ENSG00000286239, ENSG00000286268,
ENSG00000287694, ENSG00000287856, ENSG00000288520, ENSG00000288550, ENSG00000288564, ENSG00000288591, ENSG00000288637, ENSG00000288640, ENSG00000288674, ENSG00000288683, ENSG00000288684, ENSG00000288698, ENSG00000288710, ENSG00000288721, ENSG00000288725, ENSG00000288894, ENSG00000289027, ENSG00000289282, ENSG00000289503, ENSG00000289653, ENSG00000289685, ENSG00000289690, ENSG00000289692, ENSG00000289695, ENSG00000289697,
ENSG00000289720, ENSG00000289724, ENSG00000289763, ENSG00000290180, ENSG00000290315, ENSG00000290318, ENSG00000291239, ENSG00000291240, ENSG00000291313, ENTPD3, ENTREP1, ENTREP2, EOGT, EOMES, EPB41L3, EPB41L4A, EPB41L5, EPHA10, EPHA3, EPHA5, EPHA6, EPHA7, EPHB1, EPHB6, EPHX2,
EPPK1, EPS8, EPYC, ERAP2, ERBB4, ERC2, ERCC1, ERCC5, ERCC6L, ERCC8, ERG, ERLIN2, ERMN, ERMP1, ESR1, ESRRG, ETAA1, ETNPPL, EVC, EVI5, EXOC2, EXOC6, EXOSC2, EXOSC5, EXTL1,
EYS, EZH2, F13A1, F2R, F2RL2, F3, FAABTP, FAF1, FAIM, FAIM2, FAM107B, FAM111A, FAM120B, FAM124A, FAM131B, FAM133B, FAM135B, FAM13B, FAM13C, FAM149A, FAM161B, FAM169A, FAM199X, FAM204A, FAM20C,
FAM216A, FAM217B, FAM219B, FAM221A, FAM229B, FAM47E-STBD1, FANCF, FAT3, FBH1, FBLL1, FBLN2, FBLN5, FBN3, FBXL12, FBXL13, FBXL7, FBXO10, FBXO11, FBXO15, FBXO17, FBXO2, FBXO44, FBXW4, FBXW8, FCGR3A,
FCHO2, FCMR, FCN1, FER1L6, FEZ1, FGA, FGB, FGF11, FGF12, FGF13, FGF14, FGF9, FGFBP3, FGFR1OP2, FGFR2, FGGY, FGR, FHDC1, FHL1, FIBIN, FIBP, FIGNL2, FILIP1, FKBP14, FKBP15,
FKBP1B, FKBP3, FKBP5, FKBPL, FLACC1, FLRT1, FLT1, FLT4, FMN1, FMN2, FMNL1, FMO2, FMOD, FN3K, FNBP1L, FNDC1, FNDC9, FOLH1, FOSB, FOXC2, FOXF2, FOXG1, FOXI3, FOXO1, FOXO3B,
FOXO4, FOXQ1, FPR1, FREM3, FRMD3, FRMD4A, FRMD5, FRMPD3, FRRS1, FRRS1L, FRY, FSIP1, FST, FSTL4, FUNDC2, FUT1, FUT9, FXYD6-FXYD2, FYB1, FYN, FZD2, FZD7, G6PC1, G6PC2, GABBR1,
GABBR2, GABRA1, GABRA4, GABRA5, GABRB1, GABRB2, GABRG2, GABRR2, GAD1, GAD2, GALNT11, GALNT13, GALNT15, GALNT16, GALNT17, GANC, GAREM2, GARNL3, GAS2L1, GAS2L3, GAS6, GASK1B, GATA3, GATB, GATC,
GBE1, GBP3, GBP4, GBP6, GCA, GCFC2, GDA, GDAP1L1, GDPD1, GDPD5, GEMIN7, GEN1, GET1-SH3BGR, GET4, GFAP, GFM2, GFPT2, GFRA1, GFRA2, GGCX, GGNBP2, GGT7, GIGYF2, GIMAP4, GIMAP7,
GINM1, GJA4, GJC2, GJD2, GLB1L, GLB1L2, GLCE, GLOD4, GLP2R, GLRA2, GLRB, GLRX3, GLS2, GLT1D1, GLTP, GLUD2, GMEB2, GMPR, GNL2, GNPTAB, GOLGA1, GOLGA5, GOLGA7, GOLGA7B, GOLGA8A,
GOLGA8S, GOLM1, GPALPP1, GPATCH2, GPC5, GPC6, GPKOW, GPM6A, GPM6B, GPN3, GPNMB, GPR107, GPR12, GPR137C, GPR155, GPR156, GPR158, GPR173, GPR176, GPR21, GPR22, GPR26, GPR27, GPR34, GPR37,
GPR37L1, GPR39, GPR4, GPR65, GPR75, GPR85, GPRASP1, GPRC5B, GPS2, GPSM1, GPX1, GPX3, GPX4, GPX8, GRAMD2B, GRB7, GREB1, GRHL1, GRHL2, GRIA1, GRIA2, GRIA3, GRID1, GRID2, GRIK3,
GRIN1, GRIN2A, GRIN2B, GRIP2, GRK5, GRM3, GRM4, GRM5, GRN, GSAP, GSDME, GSN, GSPT2, GSTA1, GSTCD, GSTM3, GSTZ1, GTF2H3, GTF2H5, GTPBP8, GUCD1, GUCY1A2, GUF1, GYG2, H1-0,
H1-2, H2AC15, H2AC20, H2AC25, H2AJ, H2BC10, H2BC18, H3C2, H4C11, H4C12, H4C13, H4C14, HABP4, HACD1, HACL1, HADHA, HADHB, HAGH, HAND1, HAND2, HAP1, HAPLN2, HAPLN4, HARS1, HAUS1,
HAUS4, HAX1, HBA1, HBA2, HBB, HCAR1, HCN1, HCN2, HDAC11, HDGFL3, HDHD3, HDX, HECTD2, HECW2, HEMK1, HENMT1, HEPACAM, HERC3, HES1, HFM1, HHAT, HHATL, HHIP, HHIPL1, HID1,
HIF3A, HIGD1A, HIVEP3, HK1, HK2, HLA-DQB1, HLCS, HLF, HLTF, HMCN1, HMGCLL1, HMOX1, HMOX2, HNMT, HNRNPAB, HNRNPUL2-BSCL2, HOMEZ, HOXA4, HOXB9, HOXC10, HOXC11, HOXC13, HOXC5, HPS5, HRH2,
HS3ST5, HS6ST2, HS6ST3, HSD17B13, HSD17B7, HSD3B7, HSDL2, HSPA12A, HSPA13, HTATSF1, HTD2, HTR1A, HTR1E, HTR1F, HYAL3, IBA57, IDH2, IDS, IER3, IER5L, IFI16, IFITM10, IFNAR1, IFNAR2, IFNAR2-IL10RB,
IFNB1, IFRD2, IFT172, IFT20, IFT22, IFT46, IFT54, IFT56, IFT70A, IFT70B, IFT81, IFT88, IGF1, IGFBP5, IGSF10, IK, IKBKE, IL10RB, IL11RA, IL17RC, IL17RD, IL17RE, IL18, IL1R1, IL1RAPL1,
IL1RAPL2, IL22RA1, IL34, IL4R, IL6, ILDR1, ILDR2, ILRUN, IMPACT, INA, ING2, INKA1, INO80B-WBP1, INPP4B, INPP5J, INSRR, INSYN1, INTS10, INTS14, INTS15, INTS7, INVS, IQCN, IQGAP2, IRAG1,
IRAK3, IRX3, ISCA2, ISG20L2, ISLR, ITGA6, ITGA7, ITGA8, ITGA9, ITGB6, ITIH2, ITIH3, ITIH5, ITM2A, ITPKA, ITPKB, ITPRIPL1, IVNS1ABP, JADE3, JAG1, JAM2, JAM3, JPH1, JPH4, JTB,
JUN, KALRN, KAT14, KATNA1, KATNB1, KATNBL1, KBTBD11-OT1, KBTBD3, KCNA4, KCNA6, KCNAB3, KCNC2, KCNC3, KCND3, KCNF1, KCNH1, KCNH3, KCNH7, KCNIP1, KCNJ10, KCNJ12, KCNJ3, KCNJ8, KCNJ9, KCNK17,
KCNK2, KCNMA1, KCNMB4, KCNN2, KCNQ3, KCNQ5, KCNRG, KCNS1, KCNS2, KCNT1, KCNV1, KCTD12, KCTD15, KCTD16, KCTD8, KCTD9, KDM1A, KDM1B, KDM4C, KDR, KIAA0319, KIAA0408, KIAA0825, KIAA1549L, KIAA1586,
KIF11, KIF16B, KIF21A, KIF21B, KIF26B, KIF27, KIF4A, KIF5C, KIF7, KIFC1, KIZ, KL, KLF15, KLF9, KLHDC10, KLHDC2, KLHL1, KLHL13, KLHL17, KLHL2, KLHL22, KLHL27, KLHL38, KLHL4, KLHL6,
KLHL7, KNDC1, KRABD3, KRT5, KTN1, LAMA1, LAMA2, LAMP5, LAMTOR3, LANCL2, LANCL3, LAPTM4B, LARP1B, LAS1L, LCMT1, LCORL, LCP2, LDAF1, LDAH, LDB2, LDB3, LEPR, LEPROT, LGR5, LHFPL4,
LHX2, LHX4, LIG3, LIMK2, LINGO2, LINGO3, LIPA, LIPT2, LMBRD2, LMCD1, LMF2, LMOD2, LMTK1, LNPK, LNX1, LONRF1, LONRF2, LOX, LOXHD1, LOXL3, LOXL4, LPCAT2, LPIN1, LPXN, LRCH2,
LRFN5, LRGUK, LRMDA, LRP1B, LRP2, LRP4, LRRC14, LRRC2, LRRC32, LRRC3B, LRRC4, LRRC49, LRRC4B, LRRC4C, LRRC7, LRRC75A, LRRC75B, LRRCC1, LRRFIP2, LRRK2, LRRN2, LRRN3, LRRTM2, LRRTM3, LSS,
LTB4R2, LTN1, LUC7L3, LUM, LURAP1L, LUZP1, LUZP2, LY6G5B, LY6K, LY75, LYAR, LYG1, LYNX1, LYPD1, LYPD5, LYPD6, LYRM1, LZTFL1, LZTS1, LZTS3, MAB21L1, MACROH2A1, MAEA, MAF, MAG,
MAGED1, MAGEE1, MAGEH1, MAGEL2, MAGI1, MAGI2, MAGIX, MAGOHB, MAGT1, MAL, MALRD1, MAMDC2, MAML2, MAMLD1, MAN1C1, MAN2B1, MAN2C1, MAOA, MAOB, MAP1A, MAP2, MAP2K2, MAP2K6, MAP3K10, MAP3K8,
MAP4K2, MAP7, MAP9, MAPK10, MAPK14, MAPK8IP1, MAPK8IP2, MAPT, MARK3, MAS1, MAST1, MATCAP1, MATK, MATN2, MBD3, MBTD1, MCAT, MCF2L, MCF2L2, MCHR1, MCHR2, MCM10, MCOLN1, MCTS1, MCUB,
MDFIC, MDGA1, ME2, ME3, MECOM, MED12L, MED28, MED7, MED9, MEGF10, MEGF9, MEIS1, MEIS2, MEIS3, MELK, MERTK, MESD, METTL18, METTL23, METTL3, METTL6, MFAP3L, MFN1, MFNG, MGAT4C,
MGAT5B, MIA-RAB4B, MICU3, MID2, MIER2, MIF, MIMS2, MINDY1, MIPEP, MKRN2, MLC1, MLIP, MLKL, MLLT3, MMD2, MME, MMP16, MMP2, MMRN1, MMRN2, MN1, MNAT1, MNS1, MOBP, MOCS3,
MOG, MORC4, MORF4L2, MORN4, MPDZ, MPLKIP, MPND, MPO, MPP7, MPST, MRAS, MRFAP1L1, MRM3, MROH8, MRPL17, MRPL27, MRPL28, MRPL33, MRPL35, MRPL50, MRPL57, MRS2, MSH4, MSRB2, MT3,
MTFMT, MTFR1L, MTIF2, MTM1, MTMR10, MTMR7, MTMR8, MTO1, MTRES1, MTREX, MTURN, MTUS2, MUC20, MUL1, MVP, MYCL, MYCN, MYCT1, MYEF2, MYG1, MYH10, MYH6, MYL12A, MYL12B, MYLK,
MYO15B, MYO16, MYO5C, MYO6, MYOC, MYOCD, MYOM3, MYORG, MYRF, MYRIP, MYT1L, N4BP3, NAA16, NAB1, NAB2, NADSYN1, NAGLU, NAGPA, NALCN, NALF1, NALF2, NANP, NANS, NAPEPLD, NASP,
NAV3, NBEAL1, NBPF10, NBPF12, NBPF19, NCAM1, NCAM2, NCAN, NCAPG, NCBP2AS2, NCKAP5, NCOA5, NDE1, NDNF, NDRG2, NDST3, NDUFA6, NDUFAF5, NDUFAF7, NDUFB1, NDUFB10, NDUFB11, NDUFB3, NDUFB5, NDUFB8

microRNA: hsa-let-7i-5p
